protein methylation (GO:0006479)
Caenorhabditis elegans, WormEnrichr library GO Biological Process GeneRIF

Set type: genes linked to the term through PubMed papers that mention both

Genes (14):
- fcd-2 (FANCD2)
- helq-1 (Helicase POLQ-like)
- prmt-5 (Protein arginine N-methyltransferase 5)
- rad-51 (DNA repair protein RAD51 homolog)
- spr-5 (Lysine-specific histone demethylase 1)
- met-2 (Histone-lysine N-methyltransferase met-2)
- set-2 (Histone-lysine N-methyltransferase set-2)
- ire-1 (Serine/threonine-protein kinase;non-specific serine/threonine protein kinase)
- rfs-1 (RAD51-like protein 1)
- rtel-1 (Regulator of telomere elongation helicase 1 homolog)
- fncm-1 (FANCM (Fanconi anemia complex component M) homolog)
- prmt-1 (Protein arginine N-methyltransferase 1)
- jmjd-5 (JmjC domain-containing protein 5;N-acetyltransferase domain-containing protein)
- morc-1 (ATPase morc-1)
